Golgi cell, Cerebellum
Mus musculus, CellMarker 2.0

Cell Ontology: CL:0000119
Papers: A transcriptomic atlas of mouse cerebellar cortex comprehensively defines cell types. Nature 2021 (PMID 34616064)
Tissue: Cerebellum
Condition: normal

Marker genes (3):
- Grm2 (glutamate receptor, metabotropic 2): experiment (PMID 34616064)
- Slc6a5 (solute carrier family 6 (neurotransmitter transporter, glycine), member 5): experiment (PMID 34616064)
- Sst (somatostatin): experiment (PMID 34616064)
